# MAP kinase activity (GO:0004707)

Organism: Caenorhabditis elegans
Source: WormEnrichr library GO Molecular Function GeneRIF
Set type: genes linked to the term through PubMed papers that mention both

Genes (30):
ptp-3 vig-1 lin-45 memo-1 trx-1 let-7 sqrd-1 rpm-1 cpb-3 ksr-1 elt-2 kgb-1 pmk-1 wrm-1 pmk-3 skn-1 bli-3 elt-3 gar-3 gld-1 daf-18 hif-1 daf-16 aak-1 ssup-72
dlk-1 lit-1 brap-2 hsp-60 par-4
